Organism: Homo sapiens
Source: Enrichr library Orphanet Augmented 2021
Set type: genes associated with a disease
Resource: http://www.orphadata.org/

Genes (101):
CELF3, FAM222A, PNCK, CDK5R2, CIMIP6, SLC17A6, LRRC10B, SOHLH1, OGDHL, DNAI1, CHRM1, NCAN, AC138647, MPPED1, SYT5, CACNA1B, TEX26, KNDC1, SPEF1, SYT7, SRRM3, NGB, ABCC8, MAPK8IP2, NME5,
CFAP90, TAGLN3, TCP11X2, AC010731, GPR62, RAB6B, ST8SIA3, PAK5, EFNB3, RIIAD1, CRHR1, KCNB2, SLC8A2, CAMK2B, PRKCG, LINGO1, JPH3, SRCIN1, SPMIP6, SULT4A1, C11orf97, KIF1A, TMEM59L, TMEM179, PTPRT,
SNCB, CCKBR, HRH3, HHATL, FBLL1, APLP1, HCN4, MAPK8IP1, ADGRA1, CPLX2, SCRT1, SPTBN4, CDH22, NPM2, CFAP65, C1QL2, LRRC73, KCNQ2, GPR148, ZBBX, CFC1, LGI3, FAM181A, GPR6, MAPK4,
HPCA, ACTL6B, PRR18, CFAP61, TMEM151A, CCDC92B, LY6H, GAD2, PRR36, CNTN5, SH3GL2, CALY, MORN5, TTBK1, DRC1, KNCN, KCNJ4, FGF17, SLC38A8, PCP4, RESP18, VWA5B2, SSTR4, FGF12, CASKIN1,
EIF4E1B

Gene list: Foveal hypoplasia-optic nerve decussation defect-anterior segment dysgenesis syndrome ORPHA:397618
